Organism: Homo sapiens
Source: DGIdb

Targets (5):
- BIRC5 (baculoviral IAP repeat containing 5): NCI
- CD40LG (CD40 ligand): NCI
- CD80 (CD80 molecule): NCI
- EPCAM (epithelial cell adhesion molecule): NCI
- MLANA (melan-A): NCI

Compound: ANTINEOPLASTIC VACCINE
